gastrulation (GO:0007369)
Homo sapiens, miEAA, GO Annotations indirect mature

microRNAs (167):
hsa-miR-18a-5p, hsa-miR-370-5p, hsa-miR-6760-5p, hsa-miR-212-3p, hsa-miR-6891-3p, hsa-miR-302e, hsa-miR-4722-5p, hsa-miR-93-5p, hsa-miR-200b-3p, hsa-miR-6079, hsa-miR-503-3p, hsa-miR-520b-3p, hsa-miR-132-3p, hsa-miR-766-5p, hsa-miR-20b-5p, hsa-miR-146a-5p, hsa-miR-26b-5p, hsa-miR-335-5p, hsa-miR-203a-3p, hsa-miR-329-3p, hsa-miR-944, hsa-miR-6501-5p, hsa-miR-4757-5p, hsa-miR-375-3p, hsa-miR-4659a-5p,
hsa-miR-10b-5p, hsa-miR-4433b-3p, hsa-miR-4252, hsa-miR-484, hsa-miR-186-3p, hsa-miR-8077, hsa-miR-106a-3p, hsa-miR-1266-3p, hsa-miR-590-3p, hsa-miR-302d-3p, hsa-miR-7160-5p, hsa-miR-4776-3p, hsa-miR-1286, hsa-miR-372-3p, hsa-miR-652-3p, hsa-miR-300, hsa-miR-361-5p, hsa-miR-372-5p, hsa-miR-520c-3p, hsa-miR-19a-5p, hsa-miR-671-5p, hsa-miR-1324, hsa-miR-624-3p, hsa-miR-5590-5p, hsa-miR-520h,
hsa-miR-302a-3p, hsa-miR-6804-3p, hsa-miR-1185-2-3p, hsa-miR-2276-5p, hsa-miR-302c-3p, hsa-miR-520e-3p, hsa-miR-5701, hsa-miR-188-5p, hsa-miR-873-5p, hsa-miR-18b-5p, hsa-miR-5196-5p, hsa-miR-5702, hsa-miR-503-5p, hsa-miR-124-3p, hsa-miR-3130-3p, hsa-miR-302b-3p, hsa-miR-4768-3p, hsa-miR-6728-3p, hsa-miR-192-3p, hsa-miR-2115-3p, hsa-miR-7-5p, hsa-miR-6828-5p, hsa-miR-6819-3p, hsa-miR-374a-3p, hsa-miR-145-5p,
hsa-miR-15b-5p, hsa-miR-106a-5p, hsa-miR-106b-5p, hsa-let-7f-1-3p, hsa-miR-371a-5p, hsa-miR-362-3p, hsa-miR-150-5p, hsa-miR-425-5p, hsa-miR-196b-3p, hsa-miR-5680, hsa-miR-4695-5p, hsa-miR-4266, hsa-miR-937-5p, hsa-miR-206, hsa-miR-4433a-3p, hsa-miR-8485, hsa-miR-6892-3p, hsa-miR-512-3p, hsa-miR-519d-3p, hsa-miR-642a-5p, hsa-miR-8055, hsa-miR-4747-5p, hsa-miR-500a-3p, hsa-miR-520a-3p, hsa-miR-323a-3p,
hsa-miR-4516, hsa-miR-4469, hsa-miR-1228-3p, hsa-miR-27b-3p, hsa-miR-17-5p, hsa-miR-9500, hsa-miR-4777-3p, hsa-miR-1193, hsa-miR-505-3p, hsa-miR-1185-1-3p, hsa-miR-98-3p, hsa-miR-181a-5p, hsa-miR-6877-3p, hsa-miR-6770-5p, hsa-miR-20a-3p, hsa-miR-20a-5p, hsa-miR-654-3p, hsa-miR-5186, hsa-miR-6072, hsa-miR-125a-5p, hsa-miR-638, hsa-miR-520d-3p, hsa-miR-6878-5p, hsa-miR-2052, hsa-miR-369-5p,
hsa-miR-196a-3p, hsa-miR-128-3p, hsa-miR-205-5p, hsa-miR-548g-3p, hsa-miR-27a-3p, hsa-miR-3613-3p, hsa-miR-520g-3p, hsa-miR-148a-3p, hsa-miR-4789-5p, hsa-miR-6807-5p, hsa-miR-495-5p, hsa-miR-155-5p, hsa-miR-4659b-5p, hsa-let-7f-2-3p, hsa-miR-5089-3p, hsa-miR-129-5p, hsa-miR-4775, hsa-miR-4779, hsa-miR-6744-3p, hsa-let-7a-3p, hsa-miR-4663, hsa-miR-381-3p, hsa-miR-7152-5p, hsa-miR-4502, hsa-miR-486-5p,
hsa-miR-4434, hsa-miR-200a-3p, hsa-miR-324-5p, hsa-miR-373-3p, hsa-miR-7515, hsa-miR-526b-3p, hsa-miR-19b-1-5p, hsa-miR-6511b-5p, hsa-miR-6811-5p, hsa-miR-5703, hsa-miR-3154, hsa-let-7b-3p, hsa-miR-4666a-3p, hsa-miR-19b-2-5p, hsa-miR-1267, hsa-miR-548av-3p, hsa-let-7g-5p
